BA2+
Homo sapiens, DGIdb

Targets (10):
- KCNA10 (potassium voltage-gated channel subfamily A member 10): blocker; GuideToPharmacology
- KCNH8 (potassium voltage-gated channel subfamily H member 8): blocker; GuideToPharmacology
- KCNJ1 (potassium inwardly rectifying channel subfamily J member 1): blocker; GuideToPharmacology
- KCNJ13 (potassium inwardly rectifying channel subfamily J member 13): blocker; GuideToPharmacology
- KCNJ14 (potassium inwardly rectifying channel subfamily J member 14): blocker; GuideToPharmacology
- KCNJ3 (potassium inwardly rectifying channel subfamily J member 3): blocker; GuideToPharmacology
- KCNJ4 (potassium inwardly rectifying channel subfamily J member 4): blocker; GuideToPharmacology
- KCNK16 (potassium two pore domain channel subfamily K member 16): blocker; GuideToPharmacology
- KCNK3 (potassium two pore domain channel subfamily K member 3): blocker; GuideToPharmacology
- KCNT2 (potassium sodium-activated channel subfamily T member 2): blocker; GuideToPharmacology
